Escherichia albertii: curated Gene Ontology annotations
Source: UniProt-GOA
Evidence codes: EXP inferred from experiment

plasma membrane (cellular component, GO:0005886)
- cap15 (CD-NTase-associated protein 15): located in, EXP PMID:34784509

3',3'-cyclic GMP-AMP synthase activity (molecular function, GO:0140701)
- cdnB (Cyclic GMP-AMP synthase): enables, EXP PMID:30787435

diadenylate cyclase activity (molecular function, GO:0106408)
- cdnB: enables, EXP PMID:30787435

diguanylate cyclase activity (molecular function, GO:0052621)
- cdnB: enables, EXP PMID:30787435
